ventral cervical muscle cell
Drosophila melanogaster, Alliance of Genome Resources curated wild-type expression

Any muscle cell (FBbt:00005074) that is part of some ventral cervical muscle (FBbt:00058824).

Identifier: FBbt:00003301
Parent terms: is a somatic muscle cell of neck; part of ventral cervical muscle
Child terms with annotated genes: muscle cell of ventral cervical muscle 25 (2); muscle cell of ventral cervical muscle 26 (2); muscle cell of ventral cervical muscle 27 (3)

Genes expressed here (4):
- Syt1 (Synaptotagmin 1): (adult stage, immunohistochemistry) PMID:14689489
- dlg1 (discs large 1): (adult stage, immunohistochemistry) PMID:14689489
- Pak (p21-activated kinase): (adult stage, immunohistochemistry) PMID:14689489
- Csp (Cysteine string protein): (adult stage, immunohistochemistry) PMID:14689489

Further genes annotated to more specific terms (3):
Sh, Fas2, GluRIIA
